microRNA set: GO0033503 hulc complex
Species: Homo sapiens
Database: miEAA, miRWalk GO mature

microRNAs (13):
hsa-miR-1229-3p, hsa-miR-1226-3p, hsa-miR-34a-5p, hsa-miR-221-3p, hsa-miR-92a-3p, hsa-miR-331-3p, hsa-miR-26a-5p, hsa-miR-769-5p, hsa-miR-1296-5p, hsa-miR-186-5p, hsa-miR-744-5p, hsa-miR-101-3p, hsa-let-7b-5p
